# neuron projection extension

Organism: Macaca mulatta
Source: Gene Ontology annotations
Aspect: biological process
Evidence codes: IBA biological aspect of ancestor; IEA electronic annotation

Long distance growth of a single neuron projection involved in cellular development. A neuron projection is a prolongation or process extending from a nerve cell, e.g. an axon or dendrite.

Genes annotated directly (3):
- NRN1 (neuritin 1): involved in, IBA
- NRN1L (neuritin 1 like): involved in, IBA
- TNN (tenascin N): involved in, IBA

Genes annotated directly: involved in, IEA (7):
CTNNB1, FLRT1, FLRT3, PRICKLE1, S100B, SNX32, TSC22D4

Further genes annotated to more specific terms (22):
- SLIT1 (slit guidance ligand 1)
- WASF1 (WASP family member 1)
- EDN2 (endothelin 2)
- USP9X (ubiquitin specific peptidase 9 X-linked)
- EDN3 (endothelin 3)
- EDNRA (endothelin receptor type A)
- SEMA5A (semaphorin 5A)
- SH3GL2 (SH3 domain containing GRB2 like 2, endophilin A1)
- CYFIP2 (cytoplasmic FMR1 interacting protein 2)
- EDN1 (endothelin 1)
- SSNA1 (SS nuclear autoantigen 1)
- ULK1 (unc-51 like autophagy activating kinase 1)
- SLIT3 (slit guidance ligand 3)
- SEMA3F (semaphorin 3F)
- SLIT2 (slit guidance ligand 2)
- ULK2 (unc-51 like autophagy activating kinase 2)
- TMEM108 (transmembrane protein 108)
- LLPH (LLP homolog, long-term synaptic facilitation factor)
- CYFIP1 (cytoplasmic FMR1 interacting protein 1)
- C9orf72 (C9orf72-SMCR8 complex subunit)
- SEMA5B (semaphorin 5B)
- NRP2 (neuropilin 2)

Identifier: GO:1990138
Synonyms: neuron process extension; neuron protrusion extension; neuronal cell projection extension
Parent terms: is a developmental cell growth; is a developmental growth involved in morphogenesis; part of neuron projection morphogenesis
Child terms with annotated genes: axon extension (17); dendrite extension (5); sympathetic neuron projection extension (3)
